Organism: Mus musculus
Source: TransmiR v3, ChIP-seq

Level 1: binding at a predicted promoter (178):
mmu-mir-8105, mmu-mir-713, mmu-mir-196a-1, mmu-mir-7671, mmu-mir-133a-1, mmu-mir-484, mmu-mir-12187, mmu-mir-125b-2, mmu-mir-5615-1, mmu-mir-23b, mmu-mir-1953, mmu-mir-6410, mmu-mir-7658, mmu-mir-3074-2, mmu-mir-1271, mmu-mir-1941, mmu-mir-3074-1, mmu-mir-344f, mmu-mir-1a-2, mmu-mir-12193, mmu-mir-7012, mmu-mir-6995, mmu-mir-5620, mmu-mir-1195, mmu-mir-6409,
mmu-mir-8111, mmu-mir-692-3, mmu-mir-1962, mmu-mir-5110, mmu-mir-6978, mmu-mir-18a, mmu-mir-6896, mmu-mir-1970c, mmu-mir-12203, mmu-mir-17, mmu-mir-6344, mmu-mir-12192, mmu-mir-10a, mmu-mir-9768, mmu-mir-1905, mmu-mir-3067, mmu-mir-187, mmu-mir-7b, mmu-mir-2139, mmu-mir-200c, mmu-mir-497a, mmu-mir-701, mmu-mir-3968, mmu-mir-19a, mmu-mir-138-2,
mmu-mir-7220, mmu-mir-7047, mmu-mir-6537, mmu-mir-8113, mmu-mir-12205, mmu-mir-195a, mmu-mir-497b, mmu-let-7a-2, mmu-mir-12180, mmu-mir-19b-1, mmu-mir-24-1, mmu-mir-7004, mmu-mir-12181, mmu-mir-8091, mmu-mir-12178, mmu-mir-338, mmu-mir-3470a, mmu-mir-6923, mmu-mir-378a, mmu-mir-6405, mmu-mir-455, mmu-mir-6939, mmu-mir-7656, mmu-mir-12197, mmu-mir-219a-1,
mmu-mir-874, mmu-mir-1932, mmu-mir-6347, mmu-mir-12186, mmu-mir-1231, mmu-mir-12196, mmu-mir-7085, mmu-mir-6349, mmu-mir-12201, mmu-mir-7080, mmu-mir-5135, mmu-mir-8096, mmu-mir-7057, mmu-mir-670, mmu-mir-7055, mmu-mir-101c, mmu-mir-9718, mmu-mir-8099-1, mmu-mir-7011, mmu-mir-12190, mmu-mir-190b, mmu-mir-7214, mmu-mir-6927, mmu-let-7c-1, mmu-mir-5624,
mmu-mir-5627, mmu-mir-3089, mmu-mir-7014, mmu-mir-203b, mmu-mir-196b, mmu-mir-125b-1, mmu-mir-762, mmu-mir-12183, mmu-mir-5103, mmu-mir-12204, mmu-mir-27b, mmu-mir-26a-1, mmu-mir-708, mmu-mir-7688, mmu-mir-718, mmu-mir-5104b, mmu-mir-12182, mmu-mir-12198, mmu-mir-1901, mmu-mir-3083b, mmu-mir-1968, mmu-mir-5119, mmu-mir-1945, mmu-mir-674, mmu-mir-6386,
mmu-mir-6982, mmu-mir-12202, mmu-mir-6394, mmu-mir-12206, mmu-mir-802, mmu-mir-12185, mmu-mir-6397, mmu-mir-6396, mmu-mir-3086, mmu-mir-12194, mmu-mir-505, mmu-mir-141, mmu-mir-8109, mmu-mir-7239, mmu-mir-1946b, mmu-mir-7681, mmu-mir-92a-1, mmu-mir-8095, mmu-mir-5112, mmu-mir-6236, mmu-mir-8119, mmu-mir-688, mmu-mir-5136, mmu-mir-7088, mmu-mir-6417,
mmu-mir-12188, mmu-mir-6376, mmu-mir-100, mmu-mir-6974, mmu-mir-669n, mmu-mir-6385, mmu-mir-760, mmu-mir-20a, mmu-mir-8120, mmu-mir-680-3, mmu-mir-12195, mmu-mir-3102, mmu-mir-695, mmu-mir-204, mmu-mir-9-3, mmu-mir-6369, mmu-mir-7240, mmu-mir-129-2, mmu-mir-7679, mmu-mir-99a, mmu-mir-3099, mmu-mir-9-2, mmu-mir-12191, mmu-mir-1970b, mmu-mir-6924,
mmu-mir-6546, mmu-mir-130c, mmu-mir-3473c

Level 2: binding at a promoter supported by high-throughput data (518):
mmu-let-7a-1 mmu-let-7b mmu-let-7c-2 mmu-let-7d mmu-let-7e mmu-let-7f-1 mmu-let-7f-2 mmu-let-7g mmu-let-7i mmu-mir-101a mmu-mir-101b mmu-mir-103-1 mmu-mir-103-2 mmu-mir-106b mmu-mir-107 mmu-mir-1190 mmu-mir-1191a mmu-mir-1192 mmu-mir-1198 mmu-mir-1199 mmu-mir-1249 mmu-mir-125a mmu-mir-126a mmu-mir-128-1 mmu-mir-129-1
mmu-mir-1291 mmu-mir-1306 mmu-mir-130a mmu-mir-130b mmu-mir-132 mmu-mir-140 mmu-mir-142a mmu-mir-143 mmu-mir-145a mmu-mir-146a mmu-mir-146b mmu-mir-147 mmu-mir-148a mmu-mir-148b mmu-mir-149 mmu-mir-151 mmu-mir-152 mmu-mir-15a mmu-mir-15b mmu-mir-16-1 mmu-mir-16-2 mmu-mir-1668 mmu-mir-181a-1 mmu-mir-181b-1 mmu-mir-182
mmu-mir-183 mmu-mir-1839 mmu-mir-1843a mmu-mir-1843b mmu-mir-185 mmu-mir-186 mmu-mir-188 mmu-mir-1892 mmu-mir-1893 mmu-mir-1894 mmu-mir-1895 mmu-mir-1896 mmu-mir-1898 mmu-mir-1902 mmu-mir-1907 mmu-mir-191 mmu-mir-1927 mmu-mir-1929 mmu-mir-1930 mmu-mir-1931 mmu-mir-1933 mmu-mir-1934 mmu-mir-1936 mmu-mir-1938 mmu-mir-193a
mmu-mir-1942 mmu-mir-1943 mmu-mir-1947 mmu-mir-1948 mmu-mir-1949 mmu-mir-1950 mmu-mir-1951 mmu-mir-1954 mmu-mir-1955 mmu-mir-1956 mmu-mir-1957a mmu-mir-1958 mmu-mir-1960 mmu-mir-1964 mmu-mir-1966 mmu-mir-1967 mmu-mir-1981 mmu-mir-1982 mmu-mir-199a-1 mmu-mir-199a-2 mmu-mir-199b mmu-mir-1b mmu-mir-200a mmu-mir-200b mmu-mir-203
mmu-mir-207 mmu-mir-210 mmu-mir-212 mmu-mir-214 mmu-mir-218-2 mmu-mir-219b mmu-mir-219c mmu-mir-21a mmu-mir-22 mmu-mir-23a mmu-mir-24-2 mmu-mir-25 mmu-mir-26a-2 mmu-mir-26b mmu-mir-27a mmu-mir-2861 mmu-mir-28a mmu-mir-28c mmu-mir-29a mmu-mir-29b-1 mmu-mir-29b-2 mmu-mir-29c mmu-mir-301a mmu-mir-301b mmu-mir-3057
mmu-mir-3058 mmu-mir-3060 mmu-mir-3061 mmu-mir-3062 mmu-mir-3064 mmu-mir-3066 mmu-mir-3068 mmu-mir-3069 mmu-mir-3075 mmu-mir-3076 mmu-mir-3077 mmu-mir-3082 mmu-mir-3084-1 mmu-mir-3084-2 mmu-mir-3087 mmu-mir-3088 mmu-mir-3091 mmu-mir-3092 mmu-mir-3094 mmu-mir-3095 mmu-mir-3097 mmu-mir-3098 mmu-mir-30a mmu-mir-30c-1 mmu-mir-30c-2
mmu-mir-30d mmu-mir-30e mmu-mir-31 mmu-mir-3101 mmu-mir-3103 mmu-mir-3104 mmu-mir-3108 mmu-mir-3109 mmu-mir-3112 mmu-mir-3113 mmu-mir-3154 mmu-mir-32 mmu-mir-320 mmu-mir-322 mmu-mir-324 mmu-mir-326 mmu-mir-33 mmu-mir-330 mmu-mir-331 mmu-mir-339 mmu-mir-340 mmu-mir-343 mmu-mir-345 mmu-mir-3473a mmu-mir-3473d
mmu-mir-3473e mmu-mir-3473f mmu-mir-3473g mmu-mir-3474 mmu-mir-350 mmu-mir-351 mmu-mir-3535 mmu-mir-3569 mmu-mir-3572 mmu-mir-361 mmu-mir-3618 mmu-mir-362 mmu-mir-3620 mmu-mir-375 mmu-mir-3960 mmu-mir-3971 mmu-mir-423 mmu-mir-425 mmu-mir-429 mmu-mir-449a mmu-mir-449b mmu-mir-449c mmu-mir-450a-1 mmu-mir-450a-2 mmu-mir-450b
mmu-mir-466q mmu-mir-486b mmu-mir-491 mmu-mir-499 mmu-mir-500 mmu-mir-501 mmu-mir-503 mmu-mir-5046 mmu-mir-5098 mmu-mir-5100 mmu-mir-5101 mmu-mir-5104 mmu-mir-5106 mmu-mir-5107 mmu-mir-5113 mmu-mir-5114 mmu-mir-5116 mmu-mir-5121 mmu-mir-5122 mmu-mir-5123 mmu-mir-5124a mmu-mir-5125 mmu-mir-5128 mmu-mir-5130 mmu-mir-5131
mmu-mir-5132 mmu-mir-5133 mmu-mir-5134 mmu-mir-532 mmu-mir-542 mmu-mir-546 mmu-mir-5616 mmu-mir-5617 mmu-mir-5618 mmu-mir-5619 mmu-mir-5621 mmu-mir-5622 mmu-mir-5623 mmu-mir-5625 mmu-mir-568 mmu-mir-5709 mmu-mir-5710 mmu-mir-574 mmu-mir-598 mmu-mir-6345 mmu-mir-6352 mmu-mir-6359 mmu-mir-6371 mmu-mir-6374 mmu-mir-6387
mmu-mir-6391 mmu-mir-6392 mmu-mir-6398 mmu-mir-6399 mmu-mir-6400 mmu-mir-6402 mmu-mir-6403 mmu-mir-6407 mmu-mir-6418 mmu-mir-6516 mmu-mir-652 mmu-mir-6539 mmu-mir-6541 mmu-mir-664 mmu-mir-671 mmu-mir-676 mmu-mir-6769b mmu-mir-677 mmu-mir-678 mmu-mir-686 mmu-mir-687 mmu-mir-6897 mmu-mir-6898 mmu-mir-6899 mmu-mir-6900
mmu-mir-6901 mmu-mir-6902 mmu-mir-6903 mmu-mir-6904 mmu-mir-6905 mmu-mir-6907 mmu-mir-6908 mmu-mir-6909 mmu-mir-6910 mmu-mir-6911 mmu-mir-6912 mmu-mir-6913 mmu-mir-6914 mmu-mir-6915 mmu-mir-6916 mmu-mir-6917 mmu-mir-6919 mmu-mir-692-1 mmu-mir-6920 mmu-mir-6921 mmu-mir-6922 mmu-mir-6925 mmu-mir-6926 mmu-mir-6928 mmu-mir-6929
mmu-mir-693 mmu-mir-6930 mmu-mir-6931 mmu-mir-6932 mmu-mir-6933 mmu-mir-6934 mmu-mir-6935 mmu-mir-6936 mmu-mir-6937 mmu-mir-6938 mmu-mir-6940 mmu-mir-6942 mmu-mir-6943 mmu-mir-6945 mmu-mir-6946 mmu-mir-6947 mmu-mir-6948 mmu-mir-6951 mmu-mir-6952 mmu-mir-6953 mmu-mir-6954 mmu-mir-6955 mmu-mir-6956 mmu-mir-6957 mmu-mir-6958
mmu-mir-6959 mmu-mir-6960 mmu-mir-6962 mmu-mir-6963 mmu-mir-6964 mmu-mir-6965 mmu-mir-6966 mmu-mir-6967-1 mmu-mir-6967-2 mmu-mir-6968 mmu-mir-697 mmu-mir-6970 mmu-mir-6971 mmu-mir-6972 mmu-mir-6975 mmu-mir-6976 mmu-mir-6977 mmu-mir-6979 mmu-mir-698 mmu-mir-6984 mmu-mir-6985 mmu-mir-6986 mmu-mir-6987 mmu-mir-6988 mmu-mir-6989
mmu-mir-6990 mmu-mir-6992 mmu-mir-6993 mmu-mir-6994 mmu-mir-6996 mmu-mir-6997 mmu-mir-6998 mmu-mir-6999 mmu-mir-700 mmu-mir-7000 mmu-mir-7001 mmu-mir-7002 mmu-mir-7003 mmu-mir-7005 mmu-mir-7006 mmu-mir-7008 mmu-mir-7009 mmu-mir-7013 mmu-mir-7015 mmu-mir-7016 mmu-mir-7017 mmu-mir-7018 mmu-mir-7019 mmu-mir-702 mmu-mir-7020
mmu-mir-7021 mmu-mir-7022 mmu-mir-7023 mmu-mir-7024 mmu-mir-7026 mmu-mir-7027 mmu-mir-7028 mmu-mir-7029 mmu-mir-7030 mmu-mir-7031 mmu-mir-7032 mmu-mir-7033 mmu-mir-7034 mmu-mir-7035 mmu-mir-7036a mmu-mir-7036b mmu-mir-7037 mmu-mir-7038 mmu-mir-7039 mmu-mir-704 mmu-mir-7040 mmu-mir-7041 mmu-mir-7042 mmu-mir-7043 mmu-mir-7045
mmu-mir-7046 mmu-mir-7048 mmu-mir-7049 mmu-mir-705 mmu-mir-7050 mmu-mir-7051 mmu-mir-7052 mmu-mir-7053 mmu-mir-7054 mmu-mir-7059 mmu-mir-706 mmu-mir-7060 mmu-mir-7061 mmu-mir-7063 mmu-mir-7064 mmu-mir-7065 mmu-mir-7067 mmu-mir-7068 mmu-mir-7069 mmu-mir-707 mmu-mir-7070 mmu-mir-7071 mmu-mir-7073 mmu-mir-7074 mmu-mir-7075
mmu-mir-7077 mmu-mir-7078 mmu-mir-7079 mmu-mir-7081 mmu-mir-7082 mmu-mir-7083 mmu-mir-7084 mmu-mir-7086 mmu-mir-7087 mmu-mir-7089 mmu-mir-709 mmu-mir-7090 mmu-mir-7091 mmu-mir-7092 mmu-mir-7093 mmu-mir-7115 mmu-mir-7116 mmu-mir-7117 mmu-mir-7118 mmu-mir-7119 mmu-mir-719 mmu-mir-721 mmu-mir-7212 mmu-mir-7219 mmu-mir-7225
mmu-mir-7227 mmu-mir-7231 mmu-mir-7235 mmu-mir-7236 mmu-mir-7237 mmu-mir-7238 mmu-mir-7243 mmu-mir-744 mmu-mir-7578 mmu-mir-761 mmu-mir-7646 mmu-mir-7647 mmu-mir-7648 mmu-mir-7650 mmu-mir-7651 mmu-mir-7652 mmu-mir-7653 mmu-mir-7654 mmu-mir-7655 mmu-mir-7657 mmu-mir-7659 mmu-mir-7660 mmu-mir-7661 mmu-mir-7662 mmu-mir-7663
mmu-mir-7664 mmu-mir-7665 mmu-mir-7666 mmu-mir-7667 mmu-mir-7668 mmu-mir-7669 mmu-mir-7670 mmu-mir-7672 mmu-mir-7673 mmu-mir-7674 mmu-mir-7675 mmu-mir-7676-2 mmu-mir-7677 mmu-mir-7678 mmu-mir-7682 mmu-mir-7687 mmu-mir-7a-1 mmu-mir-8090 mmu-mir-8092 mmu-mir-8093 mmu-mir-8094 mmu-mir-8097 mmu-mir-8098 mmu-mir-8101 mmu-mir-8102
mmu-mir-8103 mmu-mir-8104 mmu-mir-8106 mmu-mir-8107 mmu-mir-8108 mmu-mir-8112 mmu-mir-8114 mmu-mir-8115 mmu-mir-8118 mmu-mir-872 mmu-mir-877 mmu-mir-879 mmu-mir-92b mmu-mir-93 mmu-mir-96 mmu-mir-9769 mmu-mir-98 mmu-mir-99b

Transcription factor: Creb1 (cAMP responsive element binding protein 1)
